Organism: Mus musculus
Source: Gene Ontology annotations
Aspect: biological process
Evidence codes: IBA biological aspect of ancestor; IEA electronic annotation; ISO sequence orthology

Genes annotated directly (1):
- Rcc2 (regulator of chromosome condensation 2): involved in, IBA; IEA; ISO

GO term: chromosome passenger complex localization to kinetochore
A cellular protein complex localization that acts on a chromosome passenger complex; as a result, the complex is transported to, or maintained in, a specific location at the kinetochore. A chromosome passenger complex is a protein complex that contains the BIR-domain-containing protein Survivin, Aurora B kinase, INCENP and Borealin, and coordinates various events based on its location to different structures during the course of mitosis.
Identifier: GO:0072356
Synonyms: chromosomal passenger complex localization to kinetochore; CPC complex localization to kinetochore; CPC localization to kinetochore
Parent terms: is a protein-containing complex localization; is a protein localization to kinetochore
